GO term: nuclear body
Species: Danio rerio
Database: Gene Ontology annotations
Description: Membraneless organelle present in the nucleoplasm and usually visible by confocal microscopy.
Identifier: GO:0016604
Parent terms: is a intracellular membraneless organelle; part of nucleoplasm
Child terms with annotated genes: PML body (28); interchromatin granule (1); Gemini of Cajal bodies (3); nuclear ribonucleoprotein granule (101)
Aspect: cellular component
Evidence codes: IBA biological aspect of ancestor; IEA electronic annotation; ISS sequence or structural similarity

Genes annotated directly (2):
- arih1 (ariadne ubiquitin-conjugating enzyme E2 binding protein homolog 1 (Drosophila)): located in, ISS
- rnf2 (ring finger protein 2): located in, ISS

Genes annotated directly: is active in, IBA (5):
- rmi1 (RMI1, RecQ mediated genome instability 1, homolog (S. cerevisiae))
- msantd1 (Myb/SANT-like DNA-binding domain containing 1)
- uimc1 (ubiquitin interaction motif containing 1)
- srrt (serrate RNA effector molecule homolog (Arabidopsis))
- babam1 (BRISC and BRCA1 A complex member 1)

Genes annotated directly: located in, IEA (5):
tp53inp2b si:ch211-260e23.9 tp53inp2a siral1 ncor2

Further genes annotated to more specific terms (127):
- abitram (actin binding transcription modulator)
- ak6 (adenylate kinase 6)
- alkbh5 (alkB homolog 5, RNA demethylase)
- apex1 (apurinic/apyrimidinic endodeoxyribonuclease 1)
- arglu1a (arginine and glutamate rich 1a)
- arglu1b (arginine and glutamate rich 1b)
- arl6ip4 (ARF like GTPase 6 interacting protein 4)
- ascc3 (activating signal cointegrator 1 complex subunit 3)
- atoh8 (atonal bHLH transcription factor 8)
- casc3 (casc3 exon junction complex subunit)
- casp8ap2 (caspase 8 associated protein 2)
- cbll1 (Cbl proto-oncogene like 1)
- ccnl1b (cyclin L1b)
- cdc5l (cell division cycle 5 like)
- cdk12 (cyclin dependent kinase 12)
- cdk13 (cyclin dependent kinase 13)
- cdk9 (cyclin dependent kinase 9)
- chfr (checkpoint with forkhead and ring finger domains, E3 ubiquitin protein ligase)
- chtopa (chromatin target of PRMT1a)
- coil (coilin p80)
- cpsf6 (cleavage and polyadenylation specific factor 6)
- crnkl1 (crooked neck pre-mRNA splicing factor 1)
- cwc22 (CWC22 spliceosome associated protein)
- daxx (death domain associated protein)
- ddx46 (DEAD-box helicase 46)
- dhx36 (DEAH-box helicase 36)
- dkc1 (dyskerin pseudouridine synthase 1)
- eif4a3 (eukaryotic translation initiation factor 4A3)
- eif4e1b (eukaryotic translation initiation factor 4E family member 1B)
- eif4ea (eukaryotic translation initiation factor 4ea)
- fam76b (family with sequence similarity 76 member B)
- fto (FTO alpha-ketoglutarate dependent dioxygenase)
- gcna (germ cell nuclear acidic peptidase)
- gemin2 (gem nuclear organelle associated protein 2)
- gemin6 (gem nuclear organelle associated protein 6)
- hipk3b (homeodomain interacting protein kinase 3b)
- hmbox1a (homeobox containing 1a)
- hmbox1b (homeobox containing 1 b)
- hnrnpub (heterogeneous nuclear ribonucleoprotein Ub)
- inppl1a (inositol polyphosphate phosphatase like 1a)
- inppl1b (inositol polyphosphate phosphatase-like 1b)
- lrch4 (leucine-rich repeats and calponin homology (CH) domain containing 4)
- lsg1 (large 60S subunit nuclear export GTPase 1)
- magoh (mago homolog, exon junction complex subunit)
- maml1 (mastermind-like transcriptional coactivator 1)
- maml2 (mastermind like transcriptional coactivator 2)
- maml3 (mastermind-like transcriptional coactivator 3)
- mapk7 (mitogen-activated protein kinase 7)
- mettl3 (methyltransferase like 3)
- msl1a (MSL complex subunit 1a)
- msl1b (MSL complex subunit 1b)
- mtor (mechanistic target of rapamycin kinase)
- n4bp1 (nedd4 binding protein 1)
- nbn (nibrin)
- nudt21 (nudix hydrolase 21)
- nxf1b (nuclear RNA export factor 1b)
- ogg1 (8-oxoguanine DNA glycosylase)
- patl1 (PAT1 homolog 1, processing body mRNA decay factor)
- pias1a (protein inhibitor of activated STAT, 1a)
- pias1b (protein inhibitor of activated STAT, 1b)
- pias2 (protein inhibitor of activated STAT, 2)
- pnn (pinin, desmosome associated protein)
- poldip3 (polymerase (DNA-directed), delta interacting protein 3)
- ppargc1a (peroxisome proliferator-activated receptor gamma, coactivator 1 alpha)
- ppp1r8a (protein phosphatase 1, regulatory subunit 8a)
- prpf18 (PRP18 pre-mRNA processing factor 18 homolog (yeast))
- prpf31 (PRP31 pre-mRNA processing factor 31 homolog (yeast))
- prpf6 (PRP6 pre-mRNA processing factor 6 homolog (S. cerevisiae))
- psme4a (proteasome activator subunit 4a)
- psme4b (proteasome activator subunit 4b)
- pspc1 (paraspeckle component 1)
- ptena (phosphatase and tensin homolog A)
- ptenb (phosphatase and tensin homolog B)
- rbm15 (RNA binding motif protein 15)
- rbm4.1 (RNA binding motif protein 4.1)
- rbm8a (RNA binding motif protein 8A)
- rchy1 (ring finger and CHY zinc finger domain containing 1)
- rfwd3 (ring finger and WD repeat domain 3)
- rmi2 (RecQ mediated genome instability 2)
- rnf111 (ring finger protein 111)
- rnf34b (ring finger protein 34b)
- rnps1 (RNA binding protein S1, serine-rich domain)
- rpa1 (replication protein A1)
- sarnp (SAP domain containing ribonucleoprotein)
- sart3 (spliceosome associated factor 3, U4/U6 recycling protein)
- scnm1 (sodium channel modifier 1)
- setd1ba (SET domain containing 1B, histone lysine methyltransferase a)
- sf3a1 (splicing factor 3a, subunit 1)
- sf3b1 (splicing factor 3b, subunit 1)
- sfpq (splicing factor proline/glutamine-rich)
- si:dkey-17o15.2 (si:dkey-17o15.2)
- slu7 (SLU7 homolog, splicing factor)
- smn1 (survival of motor neuron 1, telomeric)
- smndc1 (survival motor neuron domain containing 1)
- smu1a (SMU1 DNA replication regulator and spliceosomal factor a)
- smu1b (SMU1 DNA replication regulator and spliceosomal factor b)
- spop (speckle type BTB/POZ protein)
- srp54 (signal recognition particle 54)
- srsf10a (serine and arginine rich splicing factor 10a)
- srsf1a (serine and arginine rich splicing factor 1a)
- srsf1b (serine and arginine rich splicing factor 1b)
- srsf3b (serine and arginine rich splicing factor 3b)
- srsf9 (serine and arginine rich splicing factor 9)
- sumo1 (small ubiquitin like modifier 1)
- sumo3a (small ubiquitin like modifier 3a)
- sumo3b (small ubiquitin like modifier 3b)
- tdp2a (tyrosyl-DNA phosphodiesterase 2a)
- tdp2b (tyrosyl-DNA phosphodiesterase 2b)
- tenm2a (teneurin transmembrane protein 2a)
- tenm2b (teneurin transmembrane protein 2b)
- tgs1 (trimethylguanosine synthase 1)
- thoc5 (THO complex 5)
- thoc6 (THO complex 6)
- thoc7 (THO complex 7)
- toe1 (target of EGR1, exonuclease)
- tut1 (terminal uridylyl transferase 1, U6 snRNA-specific)
- u2af2a (U2 small nuclear RNA auxiliary factor 2a)
- usp7 (ubiquitin specific peptidase 7 (herpes virus-associated))
- uspl1 (ubiquitin specific peptidase like 1)
- vrk1 (VRK serine/threonine kinase 1)
- wrap53 (WD repeat containing, antisense to TP53)
- wt1b (WT1 transcription factor b)
- wtap (WT1 associated protein)
- ylpm1 (YLP motif containing 1)
- zc3h14 (zinc finger CCCH-type containing 14)
- zgc:103482 (zgc:103482)
- znf830 (zinc finger protein 830)
